Organism: Homo sapiens
Source: Enrichr library lncHUB lncRNA Co-Expression
Set type: genes whose expression correlates most with the named gene across public RNA-seq samples
Resource: https://amp.pharm.mssm.edu/lnchub/

Genes (100):
KCNG4, IL18BP, OR4K2, OR2B3, DRD2, OR4D9, TEX50, NME7, ZNF891, PDZD8, BSCL2, POMC, TAS2R39, PHOX2A, JUND, NPIPA2, CCDC181, OR4K5, NPIPB7, OR10A5, CATSPER4, MTRNR2L3, OR4C46, UBE3D, C5orf63,
NPIPB11, GPR22, NUDT17, OR5AC2, NPIPB12, OR4C5, NDUFB8, LRRC37A3, OR6C65, NPIPA7, OR12D3, PROP1, HOXB8, ZIM3, OR9Q1, MTRNR2L10, SLC36A3, MGAT4D, DEFB130B, TVP23C, ZNF540, OR4D5, OR4C12, NFILZ, DEFB116,
NPDC1, OR10W1, NPIPB3, NPIPA5, OR5B17, KRTCAP2, PLEKHA3, CATSPER2, OR9Q2, PRCD, OR2M5, OR10K1, RANBP17, METTL26, RPL34, PRSS48, OR10G3, SYT5, MINAR2, OR52I1, OR1A1, ZNF354A, CBLL2, PCNX2, SREK1IP1,
OR6C75, MSX1, GFRA3, ZFP2, PCDHB1, NPIPA8, TERB1, NPIPB2, HOXB5, NT5DC2, FAM186A, AHI1, NPIPA9, NPIPB5, MTRNR2L12, OR51V1, NPIPA3, TRIM52, TLX2, OR10A2, GALNT16, PRAMEF18, NKX2-5, LIN7B, PDZD7

Set: LINC02540
